Organism: Mus musculus
Source: miEAA, miRBase Seed family mature

microRNAs (1):
mmu-miR-653-5p

microRNA set: UGUUGAA
